signaling receptor activator activity (GO:0030546)
Rattus norvegicus, miEAA, GO Annotations indirect mature

microRNAs (3):
rno-miR-195-5p, rno-miR-494-3p, rno-miR-99a-5p
